# Dexniguldipine

Organism: Homo sapiens
Source: Enrichr library IDG Drug Targets 2022
Set type: protein targets of a drug or compound
Resource: https://drugcentral.org/

Genes (14):
- ABCB1 (ATP binding cassette subfamily B member 1)
- ADORA1 (adenosine A1 receptor)
- ADORA3 (adenosine A3 receptor)
- ADRA1A (adrenoceptor alpha 1A)
- ADRA1B (adrenoceptor alpha 1B)
- ADRA1D (adrenoceptor alpha 1D)
- ADRA2A (adrenoceptor alpha 2A)
- ADRA2B (adrenoceptor alpha 2B)
- ADRA2C (adrenoceptor alpha 2C)
- CACNA1C (calcium voltage-gated channel subunit alpha1 C)
- CACNA1D (calcium voltage-gated channel subunit alpha1 D)
- CACNA1H (calcium voltage-gated channel subunit alpha1 H)
- CACNA1S (calcium voltage-gated channel subunit alpha1 S)
- DRD2 (dopamine receptor D2)
